Organism: Homo sapiens
Source: miEAA, miRPathDB GO Biological process mature

microRNAs (7):
- hsa-miR-125a-5p
- hsa-miR-149-5p
- hsa-miR-198
- hsa-miR-3690
- hsa-miR-4526
- hsa-miR-6755-3p
- hsa-miR-99a-5p

microRNA set: negative regulation of glycoprotein metabolic process
